Organism: Mus musculus
Source: Enrichr library MGI Mammalian Phenotype Level 4 2024
Set type: genes associated with a phenotype
Resource: http://www.informatics.jax.org/

Genes (13):
Agr2, Bcl3, Ca6, Ccr6, Fgl2, Itgb7, Nfkb1, Nfkb2, Nkx2-3, Prkcz, Tnf, Tnfrsf13b, Tnfrsf1a

Set: Abnormal Peyer's Patch Follicle Morphology MP:0002389
